Organism: Mus musculus
Source: TFLink, small-scale evidence

Targets (5):
- Col1a2 (collagen, type I, alpha 2): inferred by curator [TRRUST]; PMID 29087512, 15345715
- Mycn (Mycn proto-oncogene, bHLH transcription factor): inferred by curator [TRRUST]; PMID 16931907, 29087512
- Foxp3 (forkhead box P3): inferred by curator [TRRUST]; PMID 19046990, 29087512
- Tbx21 (T-box 21): inferred by curator [TRRUST]; PMID 16237056, 29087512
- Klf6 (Kruppel-like transcription factor 6): inferred by curator [TRRUST]; PMID 16164628, 29087512

Transcription factor: Acvr1 (activin A receptor, type 1)
